Organism: Macaca mulatta
Source: Gene Ontology annotations
Aspect: biological process
Evidence codes: IBA biological aspect of ancestor; IEA electronic annotation; ISS sequence or structural similarity

Genes annotated directly (3):
- GPER1 (G protein-coupled estrogen receptor 1): involved in, IEA
- OXT (oxytocin/neurophysin I prepropeptide): involved in, IBA
- OXTR (oxytocin receptor): involved in, IEA; ISS

GO term: positive regulation of uterine smooth muscle contraction
Any process that increases the frequency, rate or extent of uterine smooth muscle contraction.
Identifier: GO:0070474
Synonyms: positive regulation of myometrial contraction; positive regulation of myometrial smooth muscle contraction; positive regulation of myometrium contraction; up regulation of uterine smooth muscle contraction; up-regulation of uterine smooth muscle contraction; upregulation of uterine smooth muscle contraction
Parent terms: is a positive regulation of smooth muscle contraction; is a regulation of uterine smooth muscle contraction
Regulates: positively regulates uterine smooth muscle contraction
